Organism: Homo sapiens
Source: MSigDB 2026.2.Hs, Human Phenotype Ontology

Members (38):
AAGAB, ASCC1, BLM, CDKN2A, CHEK2, COL14A1, COL4A5, COL4A6, CTHRC1, CTNNB1, DCC, DLEC1, ERBB2, FH, FOXE1, HABP2, KIT, LZTS1, MDM2, MDM4, MINPP1, MSR1, MYH11, PDE11A, PDGFRA,
PRKAR1A, RAD21, RHBDF2, RNF6, SDHA, SDHB, SDHC, STAT1, STK11, TGFBR2, TP53, WRAP53, WWOX

Gene set: HP_NEOPLASM_OF_HEAD_AND_NECK
Neoplasm of head and neck. A tumor (abnormal growth of tissue) of the head and neck region with origin in the lip, oral cavity, nasal cavity, paranasal sinuses, pharynx, or larynx. [https://orcid.org/0000-0002-0736-9199]
Exact source: HP:0012288
